Relations of Homo sapiens ZNF804B in curated interaction databases, through Pathway Commons

ZNF804B interacts with CEP76 (BioGRID) [PMID 23443559]; KRT8 (IntAct/BioGRID) [PMID 30021884]; PINK1 (BioGRID) [PMID 31300519].